Persistent lactic acidosis
Homo sapiens, Human Phenotype Ontology gene annotations

A continuous form of lactic acidemia.

Identifier: HP:0004898
Parent terms: is a Lactic acidosis

Genes with this phenotype in their diseases (1):
- LRPPRC (leucine rich pentatricopeptide repeat containing): congenital lactic acidosis, Saguenay-Lac-Saint-Jean type (OMIM:220111, 1/10)
